# Chaperone Mediated Autophagy

Organism: Homo sapiens
Source: miEAA, miRPathDB Reactome mature

microRNAs (8):
- hsa-miR-186-5p
- hsa-miR-15b-5p
- hsa-miR-324-3p
- hsa-miR-92a-3p
- hsa-miR-3064-3p
- hsa-miR-5590-5p
- hsa-miR-615-3p
- hsa-miR-3914
